eNoSc complex
Rattus norvegicus, Gene Ontology annotations

A chromatin silencing complex that recruits histone-modifying enzymes and upregulates silencing of rDNA in response to glucose starvation.

Identifier: GO:0061773
Synonyms: energy dependent nucleolar silencing complex
Parent terms: is a chromatin silencing complex; part of nucleolus
Aspect: cellular component
Evidence codes: IBA biological aspect of ancestor; ISO sequence orthology

Genes annotated directly (3):
- Rrp8 (ribosomal RNA processing 8): part of, IBA; ISO
- Suv39h1 (SUV39H1 histone lysine methyltransferase): part of, ISO
- Sirt1 (sirtuin 1): part of, ISO
